microRNA set: SYVN1
Species: Homo sapiens
Database: miEAA, miRTarBase mature

microRNAs (17):
- hsa-miR-4471
- hsa-miR-6849-3p
- hsa-miR-615-3p
- hsa-let-7a-5p
- hsa-miR-1292-5p
- hsa-miR-8059
- hsa-miR-6819-3p
- hsa-miR-6877-3p
- hsa-miR-3124-3p
- hsa-miR-6781-3p
- hsa-miR-4436b-5p
- hsa-miR-196a-5p
- hsa-miR-130b-5p
- hsa-miR-6509-3p
- hsa-miR-335-5p
- hsa-miR-2682-3p
- hsa-miR-3692-3p
